# endopolyphosphatase activity

Organism: Candida tropicalis MYA-3404
Source: Gene Ontology annotations
Aspect: molecular function
Evidence codes: IEA electronic annotation

Catalysis of the reaction: polyphosphate + n H2O = (n+1) oligophosphate. The product contains 4 or 5 phosphate residues.

Genes annotated directly (1):
- PHM5 (endopolyphosphatase): enables, IEA

Identifier: GO:0000298
Parent terms: is a pyrophosphatase activity
